Organism: Homo sapiens
Source: Harmonizome dataset DisGeNET Gene-Disease Associations
Set type: disease
Association: gene-disease associations curated from genetic association studies
Measurement: genetic association by data aggregation from genome-wide association and other genetic association studies

Genes (138):
- ABL1 (ABL proto-oncogene 1, non-receptor tyrosine kinase)
- ARVCF (ARVCF delta catenin family member)
- B3GLCT (beta 3-glucosyltransferase)
- BCOR (BCL6 corepressor)
- BRCA1 (BRCA1 DNA repair associated)
- BRCA2 (BRCA2 DNA repair associated)
- BRIP1 (BRCA1 interacting DNA helicase 1)
- CAV1 (caveolin 1)
- CCDC22 (CCC complex scaffolding subunit CCDC22)
- CCNQ (cyclin Q)
- CD19 (CD19 molecule)
- CD81 (CD81 molecule)
- CDC45 (cell division cycle 45)
- CDH1 (cadherin 1)
- CEP120 (centrosomal protein 120)
- CHD7 (chromodomain helicase DNA binding protein 7)
- CHRM3 (cholinergic receptor muscarinic 3)
- COMT (catechol-O-methyltransferase)
- COX7B (cytochrome c oxidase subunit 7B)
- CR2 (complement C3d receptor 2)
- CTNNB1 (catenin beta 1)
- CTNND1 (catenin delta 1)
- DACT1 (dishevelled binding antagonist of beta catenin 1)
- DCHS1 (dachsous cadherin-related 1)
- DKK1 (dickkopf Wnt signaling pathway inhibitor 1)
- DPYS (dihydropyrimidinase)
- DYNC2H1 (dynein cytoplasmic 2 heavy chain 1)
- DYNC2I1 (dynein 2 intermediate chain 1)
- DYNC2I2 (dynein 2 intermediate chain 2)
- EBF2 (EBF transcription factor 2)
- EDNRB (endothelin receptor type B)
- EMC1 (ER membrane protein complex subunit 1)
- ERCC4 (ERCC excision repair 4, endonuclease catalytic subunit)
- FANCA (FA complementation group A)
- FANCB (FA complementation group B)
- FANCC (FA complementation group C)
- FANCD2 (FA complementation group D2)
- FANCE (FA complementation group E)
- FANCF (FA complementation group F)
- FANCG (FA complementation group G)
- FANCI (FA complementation group I)
- FANCL (FA complementation group L)
- FANCM (FA complementation group M)
- FGFR2 (fibroblast growth factor receptor 2)
- FKRP (fukutin related protein)
- FKTN (fukutin)
- FMN2 (formin 2)
- FOXF1 (forkhead box F1)
- FRAS1 (Fraser extracellular matrix complex subunit 1)
- FREM2 (FRAS1 related extracellular matrix 2)
- FUZ (fuzzy planar cell polarity protein)
- FXYD1 (FXYD domain containing ion transport regulator 1)
- GATA1 (GATA binding protein 1)
- GDF3 (growth differentiation factor 3)
- GDF6 (growth differentiation factor 6)
- GLI2 (GLI family zinc finger 2)
- GLI3 (GLI family zinc finger 3)
- GP1BB (glycoprotein Ib platelet subunit beta)
- GRIP1 (glutamate receptor interacting protein 1)
- HCCS (holocytochrome c synthase)
- HDAC8 (histone deacetylase 8)
- HIRA (histone cell cycle regulator)
- HOXD13 (homeobox D13)
- HSPA9 (heat shock protein family A (Hsp70) member 9)
- ICOS (inducible T cell costimulator)
- IFT27 (intraflagellar transport 27)
- IFT80 (intraflagellar transport 80)
- INTU (inturned planar cell polarity protein)
- JMJD1C (jumonji domain containing 1C)
- KCNG3 (potassium voltage-gated channel modifier subfamily G member 3)
- KCNG4 (potassium voltage-gated channel modifier subfamily G member 4)
- KCNK4 (potassium two pore domain channel subfamily K member 4)
- KDM6A (lysine demethylase 6A)
- KIF7 (kinesin family member 7)
- KMT2D (lysine methyltransferase 2D)
- LARGE1 (LARGE xylosyl- and glucuronyltransferase 1)
- LONP1 (lon peptidase 1, mitochondrial)
- MAD2L2 (mitotic arrest deficient 2 like 2)
- MED12 (mediator complex subunit 12)
- MEOX1 (mesenchyme homeobox 1)
- MID1 (midline 1)
- MKKS (MKKS centrosomal shuttling protein)
- MKS1 (MKS transition zone complex subunit 1)
- MNX1 (motor neuron and pancreas homeobox 1)
- MS4A1 (membrane spanning 4-domains A1)
- NAA10 (N-alpha-acetyltransferase 10, NatA catalytic subunit)
- NBN (nibrin)
- NDUFB11 (NADH:ubiquinone oxidoreductase subunit B11)
- NFKB1 (nuclear factor kappa B subunit 1)
- NFKB2 (nuclear factor kappa B subunit 2)
- PALB2 (partner and localizer of BRCA2)
- PCSK5 (proprotein convertase subtilisin/kexin type 5)
- PIGN (phosphatidylinositol glycan anchor biosynthesis class N)
- PIGO (phosphatidylinositol glycan anchor biosynthesis class O)
- PITX2 (paired like homeodomain 2)
- POMT1 (protein O-mannosyltransferase 1)
- POMT2 (protein O-mannosyltransferase 2)
- PPP2R3C (protein phosphatase 2 regulatory subunit B''gamma)
- PQBP1 (polyglutamine binding protein 1)
- PRKCD (protein kinase C delta)
- RAD51 (RAD51 recombinase)
- RAD51C (RAD51 paralog C)
- RECQL4 (RecQ like helicase 4)
- RFWD3 (ring finger and WD repeat domain 3)
- RREB1 (ras responsive element binding protein 1)
- RSPO2 (R-spondin 2)
- RYR1 (ryanodine receptor 1)
- RYR2 (ryanodine receptor 2)
- RYR3 (ryanodine receptor 3)
- SALL1 (spalt like transcription factor 1)
- SALL4 (spalt like transcription factor 4)
- SCN1B (sodium voltage-gated channel beta subunit 1)
- SEC24C (SEC24 homolog C, COPII component)
- SEMA3E (semaphorin 3E)
- SLX4 (SLX4 structure-specific endonuclease subunit)
- SOX2 (SRY-box transcription factor 2)
- SPECC1L (sperm antigen with calponin homology and coiled-coil domains 1 like)
- TBX1 (T-box transcription factor 1)
- TBX3 (T-box transcription factor 3)
- TCTN3 (tectonic family member 3)
- TEF (TEF transcription factor, PAR bZIP family member)
- TNFRSF13B (TNF receptor superfamily member 13B)
- TNFRSF13C (TNF receptor superfamily member 13C)
- TNFSF12 (TNF superfamily member 12)
- TP63 (tumor protein p63)
- TWIST1 (twist family bHLH transcription factor 1)
- TWIST2 (twist family bHLH transcription factor 2)
- UBE2T (ubiquitin conjugating enzyme E2 T)
- UBR1 (ubiquitin protein ligase E3 component n-recognin 1)
- UFD1 (ubiquitin recognition factor in ER associated degradation 1)
- USP9X (ubiquitin specific peptidase 9 X-linked)
- VANGL1 (VANGL planar cell polarity protein 1)
- WASHC5 (WASH complex subunit 5)
- WDR35 (WD repeat domain 35)
- WNT3 (Wnt family member 3)
- WNT7A (Wnt family member 7A)
- XRCC2 (X-ray repair cross complementing 2)
- ZIC3 (Zic family zinc finger 3)

Gene set: Anus, Imperforate
Link: https://www.disgenet.org/browser/0/1/0/C0003466
